HNRNPA0 (Homo sapiens): relations recorded in MSigDB transcription factor motif sets

HNRNPA0 has its expression controlled by ATP12A; BPTF; CDC5L; CDX2; FOXM1; FOXO1; GABPA; GABPB2; GFI1; HNF4A; LEF1; MAZ; MECOM; MEF2A; NFE2L1; NKX2-1; PAX4; PAX6; PAX8; POU2F1; RREB1; TP53.